Disease: Solid Pseudopapillary Neoplasm of the Pancreas
Species: Homo sapiens
Database: Rat Genome Database disease ontology annotations
Description: This is a low-grade malignant neoplasm that arises from the exocrine pancreas. It is characterized by the presence of uniform cells that form solid and pseudopapillary patterns, cystic changes, and hemorrhage. Perineural invasion, vascular invasion, and invasion into surrounding tissues may be present. It usually presents as an encapsulated, solitary, and lobulated pancreatic mass.
Identifier: DOID:9004301
Synonyms: Solid Pseudopapillary Tumor of the Pancreas
Parent terms: is a malignant exocrine pancreas neoplasm
Evidence codes: IAGP association of genotype and phenotype

Genes annotated directly (1):
- CTNNB1 (catenin beta 1): IAGP from ClinVar PMID:10347231; IAGP from ClinVar PMID:11943721
